Organism: Homo sapiens
Source: Harmonizome dataset JASPAR Predicted Human Transcription Factor Targets 2025
Set type: transcription factor
Association: target gene-transcription factor associations predicted using known transcription factor binding site motifs
Measurement: association by computational motif search

Genes (2500):
H4C15, MPZ, FAM25G, SOS1, CPAMD8, KRTAP4-3, SEMA3G, H3C7, CT45A8, PTPRF, UCN2, CDH24, SULT1C4, OR1L8, CASP7, TSPO2, PINX1, ZNF705B, BCR, ACSM4, KRTAP5-7, SERPINB8, CT45A10, PCDHA2, SETD7,
CD99, SIGLEC15, DRAM2, H2BC4, CEACAM21, FAM135A, KRTAP2-2, DCLRE1B, LINC02762, RCAN1, FPR3, SERPINE1, NTMT2, ERLN, PLEKHA3, ALPK1, MRPL37, SPANXA2, GPATCH2, EIF3D, IZUMO1, DAO, DMTF1, MTMR2, CCL24,
CP, ALG10B, LDB2, PTP4A1, PPAN-P2RY11, ZP2, GRIK5, GOT1L1, TEX53, MTRFR, OR6A2, SLC38A5, NBPF4, XPNPEP2, KRTAP5-1, CNOT6, F2RL2, PTAFR, CSTA, CENPVL1, SLC23A1, FYCO1, ALPP, TEDDM1, ARHGAP28,
CFAP300, PARP8, ZNF407, SLC26A7, VWA2, FRMD4A, CAPZA3, PLCZ1, ZNF395, OPN3, OR1D5, ZNF101, SYT12, GPR31, FBXL15, MRGPRG, LRP12, KRTAP2-3, AGXT2, SLC38A1, LCE3D, THOC3, EGFL7, HOMEZ, TIRAP,
NEGR1, CCR6, CCR3, GPNMB, HLA-DOA, ULK1, DCX, PGAP1, EIF3F, FRK, NOD2, SH3D19, DUSP11, KRTAP5-11, SEPTIN7, SLC16A9, ALG1L2, RORA, GTF3C3, SYNPO2, GOSR2, PSG8, GYPE, GABRP, APOA2,
MRPL24, MYPN, RNF7, AZIN2, HCAR3, PLCXD1, GLMP, NDUFA2, CEP164, AGGF1, VAMP7, SPATA17, KRTAP5-4, OR5V1, AHSA1, S100A7, DEFB115, TPO, MUSK, CT45A7, MMS22L, FMO3, IQCF3, HERPUD2, GRXCR2,
ATP5PB, ZNF679, IGSF6, PSMA7, CD207, MED12, ZBED1, DHRSX, F9, CST9L, SENP8, FNDC9, PCDH10, CNBD1, HCAR2, PHOX2A, CDH17, CYP2E1, CEACAM16, TMT1B, KRTAP5-2, CYP4Z1, DNAH6, SLC8A2, CEPT1,
CLRN1, SNX12, TPD52L2, LAS1L, P2RX3, TACR1, OR5AP2, GUCA1ANB-GUCA1A, OR2V1, UNC13D, TGDS, USF3, BAAT, ABI2, C2CD4A, YIPF6, NOX1, SLC39A13-AS1, GSR, KALRN, ZNF280D, ETF1, FPGT-TNNI3K, GOLT1B, RECQL,
WAS, MPG, SLAMF8, DUSP19, PCDHGC5, C3AR1, ACCS, HECTD2, RUNX2, RLBP1, PRMT6, TAS2R38, ZIM3, BLK, ZNF286A, TAF11L7, CLEC1B, QPCTL, ZNF212, MOGAT2, MS4A6E, TMEM8B, S100A9, PAPPA, PI3,
LIG4, ERC2, CHRFAM7A, PGPEP1L, SEMA3F, CD79B, PDE7B, ZNF699, ZKSCAN2, NUP155, UBAP2L, FSBP, STARD6, NANOS3, RNASE3, XDH, PKN1, TFF1, ARHGAP31, SPATA31A1, SPATA31A6, CRYAB, SH3BGRL, ACP6, RGL2,
DEFB4B, NME8, BTN2A2, THAP9, EREG, TMC2, MAPRE2, CD33, ZNF579, OR51V1, KRTAP10-1, ARHGEF7, ACKR4, CHGB, KRTAP10-5, HRCT1, ZNF488, RNF215, RXFP4, FXYD6-FXYD2, CCDC149, MPLKIP, OR10V1, HIP1R, POLR1B,
NCAPG, CUL1, CD200R1, TRIM26, KRTAP1-5, SPARC, BTN3A1, TM4SF1, HEATR9, LACTBL1, FAM177B, HMHB1, BTN3A3, GRIP2, MINAR1, SLPI, TAAR1, HLA-DPA1, DBF4B, TBCK, SF3B5, EQTN, OR4F29, OR4F21, OR4F16,
ERVH48-1, OR7A5, ARHGAP4, XPC, STRADA, SNRPA, RSPH4A, MYH16, TBXT, WFDC9, NCK2, KTI12, PSG11, PTK2, SLC9A7, EPCIP, PCDHGB2, OR4S2, CNOT2, DNAJC5B, KCNMB3, ANKRD40CL, RAB33B, NPHP3, PSMB8,
MAP10, CNOT10, YY1, OR7C1, SPPL2A, HNRNPCL1, TAAR6, ZNF266, POLD1, TSEN15, TMEM107, VEPH1, IRAG1, IFNA8, ARHGAP11A, NPY4R2, GRPR, SLC27A2, ERICH6B, HNRNPCL4, LDAF1, TET2, TNN, SLC48A1, DEFB4A,
HNRNPCL3, RPP38, SLC7A8, RPS5, CLDN23, SIRPB1, PNKD, OR51B2, BRDT, CCDC82, JRKL, KRTAP1-3, BCL2L2, PATL2, B2M, CAPN12, RCAN3, NFILZ, PLPPR5, MMP14, TREML2, MLLT11, ANO7, CPNE1, TAX1BP1,
DYTN, RAB3GAP2, CNPY1, CNEP1R1, ZNF34, CPXM2, RAB9B, ZNF521, RNASE2, PDE5A, BCAS1, KRTAP12-1, SPACA3, APOBEC3C, APOBEC3B, EPHA5, TAPBPL, TMC1, USP53, SET, OR4F6, LRRC49, SLF1, RBPJL, OR5H2,
PARS2, HTRA2, CEP85L, CNOT4, CTAGE8, HMBOX1, INTS9, ZNF511, ZNF79, CEP128, ARL5C, IL5RA, APOH, LILRB4, CTSE, HEPACAM2, ZNF324, PGK2, FA2H, SMCO3, FPR2, GNAZ, KRTAP6-2, ZDHHC5, RCC2,
ZNF32, OR2T35, LYPD5, PPP1R14D, OR51I1, FAM90A10, FAM90A19, SMIM35, OPN5, SCGB1A1, KRTAP23-1, ALDH9A1, GSN, ESYT3, CLNS1A, OPTN, DRC8, LIX1L, ARRDC2, ZNF479, CLN3, KRT31, OR10J5, AGMO, NDUFAB1,
INHBE, HPGDS, LOC124905743, ISY1-RAB43, MAP4K4, RRH, KRT76, RHPN1, TMSB10, FAM110D, ADGRA1, ATP6V0B, TNFAIP3, PLG, OR1D2, OR51A4, NME2, PMPCB, TOX4, SLC25A16, COQ4, IFNA16, ST3GAL3, PPP1R16B, MAGEA12,
CSAG1, SLN, SNRPD2, OCRL, SPAG11B, SSTR1, ZNF609, LGALS9C, MS4A7, DNAH1, UGT2A2, CEP290, TMTC3, ALDOB, GALP, SEPSECS, KRTAP4-1, EXD2, SIRPG, LYPD4, TRIP11, TRIM22, STX7, SLC35F6, CENPA,
MSRB2, LYZL1, C1S, OR11H2, RUFY4, DHX8, RNASE7, MARK1, NCKAP1L, LSR, TXLNB, CHRD, KRTAP3-2, KRT79, ROBO4, SECISBP2L, KRTAP3-3, RCOR3, TOGARAM1, TBC1D3I, PLIN1, MBD3L2, SPINK9, NPEPPS, MMP27,
LRIT2, GABBR1, DUT-AS1, SMIM42, ADAMTS6, SYNPO2L, MAGEL2, ACOT2, SLC19A2, PDK2, GNS, TBC1D30, FILIP1, ZNF761, PILRA, OR4N4, OR4N4C, AK1, PIK3IP1, OR2A4, OR10T2, PFN2, RBP5, SEMA3E, LRRN4CL,
DEFB124, SSR3, PMF1-BGLAP, NDUFV2, RRAD, ADORA1, SERPINB13, EIF5AL1, SYNE2, CD300LF, AURKAIP1, LYRM2, PRMT9, AFF1, LRAT, SCN8A, ZC2HC1B, VPS13A, MAS1L, TUBA8, CPNE2, STK10, MAGIX, TSNAX-DT, SPATA31A7,
SPATA31A5, SYK, COMMD3-BMI1, CCDC32, HSD17B11, SAE1, ZC3H4, GRWD1, UBA6, UBTFL1, ZNF33B, SEPTIN14, TRIM49B, EPN3, ELP4, IMMP1L, UTS2, PXDNL, CCDC171, LNX1, CD160, HAO1, SGK3, POLN, HAUS3,
PMM1, CRB1, SAA2, SERPINA2, KCNH8, WIPF2, MYF5, KRTAP10-2, MSN, HSPA4L, COPRS, TAS2R16, HERC2, SFT2D3, ATP5ME, ITM2C, PRDM7, KLF11, PABIR2, IDH3A, PAPLN, UTP18, TMEM200B, TSPAN10, KLK1,
BHMT2, BZW2, FAM47E-STBD1, DUSP22, PLGLB2, CAMK1D, RHBDL3, PDE8B, MRPL13, SLC25A52, TP63, VPS53, LMAN1, TMEM89, VAPB, SLC24A4, NUDT19, SPATA31C1, TRIM2, SLC25A2, PCDHB7, CSAG2, ZNF672, PRPF6, LGALS7B,
SH3TC2, CA9, OBSCN, IL3RA, PHLDB3, MT1HL1, SLC9B1, SUMO4, BAG2, CXCL1, THAP10, SMIM3, CD36, CDC42SE2, WDR89, IGFL3, STX3, HIGD1C, OR5K3, ZNF366, TMEM35B, ASRGL1, TTF2, SLC6A11, MMP26,
IL37, ALKBH8, CORO1B, KRT39, GMEB1, GET1, PCDHGA4, SPEM3, BBIP1, NBDY, PDE4D, SNX20, SACK1A, RAD54L2, TMEM52, UGT1A6, PFKM, H2BC12L, GNG14, IFT54, OTULINL, DCAF4L2, TAS2R41, MRM1, EBF4,
ELAPOR2, DDX49, POP5, MOV10L1, CORO7-PAM16, TCEAL7, CD7, OPTC, GTF2E1, FBRSL1, NUDT21, SLC28A1, RAB10, ANKRD44, CHRNB2, VIPAS39, B3GLCT, LMO7, UTP15, ANKRA2, AIDA, TVP23C-CDRT4, MROH7, ARHGAP11A-SCG5, SHC4,
KRTAP9-6, ADH6, OR7E24, PIGW, NR4A1, RAPGEFL1, SH2D3C, PDGFC, EBLN1, CLK3, XG, CD70, NUTM2F, TMEM61, ZNF674, POLR2J3, LRRC37A3, IGFLR1, PRR20E, MYH2, MRGPRE, SDE2, AMBN, SLC10A2, PDAP1,
BUD31, CDC37L1, A2M, LALBA, AZGP1, OR51F1, ATP6V1G3, SPRR1A, MLPH, UGT3A2, ABHD5, SHBG, TMCO2, MREG, KRTAP10-11, OR2L13, CD1B, ATP13A5, OXR1, LRRCC1, MOSPD3, PDZD2, UBE3D, TUBA1B, NDUFV1,
KLK2, TCP1, SMIM10L2B, CALCR, TNFSF13, RPH3A, CECR2, SERPINA9, UGT1A5, UGT1A3, DNAAF3, MNDA, ST14, PIGU, EFCAB6, ZNF208, MINDY1, PRUNE1, CKAP2L, KRT7, AK2, ZBTB1, NR6A1, OTUD7B, OR6X1,
OR10H1, BORA, MZT1, KIF20B, AMIGO1, LSM14A, IL10, FAM234A, GPR88, STARD3, CNTN5, VCX2, VCX3A, RBCK1, MGST1, OR2AP1, ZNF23, ABI3BP, P2RX1, DHX29, MTREX, SEMA3D, THSD4, PLPPR1, GH2,
TMEM91, EIF3G, FBRS, ANKK1, DNM3, GLYATL1, PTPRA, MIURF, HLA-DMB, CD96, CD69, POLA2, TXNDC12, NRSN2, ZC3H15, HSFX4, SORBS2, ERICH2, OR5I1, TTC23L, TUBGCP5, LIX1, CELA2B, IFT122, CNOT1,
SPDYE8, ATP11A, ATP13A4, POU4F2, SMIM13, SPINT2, ALOX5AP, GZF1, MARCHF3, PCDHA3, KRTAP20-2, PTGER1, CRYBB2, ZNF57, PNLDC1, ZNF737, HDGF, EVC, KLF7, PSG9, CLDN20, WBP1L, SSB, TUBE1, RTP1,
KCTD13, BPIFA1, KYAT1, EEF2K, AGAP2, SMTN, PSMA4, TECTB, MPPE1, RNF182, RELL1, CCT8L2, BBS1, TAL2, RORC, REP15, SPIRE2, ZNF560, ZNF276, MMAB, RTRAF, LRRC74B, NUMB, MICU1, SEMA6D,
GBGT1, FAM151A, GRAPL, IGFBP1, CHST4, GJB3, LIPT2-AS1, IL17F, BCO2, S100A10, MMP25, POLR1D, TRNT1, XRN1, POC1A, NPL, ALPK3, OR10A4, SUN3, SCYL3, NOBOX, ZNF567, CCNB1IP1, TTC39C, KCNA5,
CD27, OR52B2, DYRK2, SLC13A5, MAB21L2, KIF2C, DEUP1, GRIA4, SMCR8, THYN1, ACAD8, GLYATL3, FAM236C, FOLH1, GPR146, P2RY10, NPSR1, DDX39B, AUP1, GAP43, CCDC70, TMEM202, ADCYAP1, TMEM273, HSPA9,
MEF2B, BORCS8-MEF2B, OR13F1, CSNK1G3, MARCHF4, WWOX, NQO2, ADGRD2, DROSHA, SCGB1D2, ACVRL1, ATP6V1H, KLF17, TTC29, SELENOP, GCA, ZNF518B, PDXDC1, ZMAT5, OR9G9, KLK14, PRR9, XNDC1N, CPLX4, TIFA,
TMBIM4, LRRC4C, STEEP1, SEMA6C, TAGLN2, RNF186, DNAJB8, FAM47B, IL9R, AMACR, ZNF367, PTCD1, ATP5MF, ATP5MF-PTCD1, TSPAN8, LRRC74A, ANGEL1, USP47, TMEM182, SEC14L6, GZMB, SH3RF2, SPINT1, PAX4, GPR15LG,
DCUN1D1, SFI1, PPP1R1B, STAB2, OR4D9, GBP4, ZNF66, MECP2, CNTF, RETNLB, NPDC1, RPGRIP1, NHERF4, TTL, GPRASP1, COL5A2, CEP83, OR4K17, SPAG8, EMP1, CD48, BLMH, ATP6V0A2, FCAMR, ZNF106,
APOL6, CEP192, ASGR1, GSTA4, OR52H1, NTS, PLA2G4A, CYSLTR2, OR12D1, ELMO2, VTA1, SCN2A, FGFBP2, SPINK1, CRB2, MYO16, UGT2B28, SLC9A9, WSB2, PRIMPOL, VCF1, SDR42E1, SMIM23, RAP1A, H2AL3,
KRTAP26-1, PALD1, KRT1, TRIM49C, LRRC63, GDF6, HAT1, XRCC5, LCN2, IFT57, KLHL40, LCE3A, ASTL, ITGB5, GUCY1B1, NCF1, PHLDB2, PDE4C, TTLL10, SAMD11, RBM47, RAB27B, CUL9, B3GNT7, CHRM5,
RAB38, KCNN4, SPARCL1, CFAP73, ANTXR1, STARD4, TTR, KLHL36, MARK2, DOCK2, PNMA3, HMGCS1, GUCA2A, BMP15, FOLR2, SIM1, PLCD4, RASSF3, CSF2RB, IL2, CCDC88C, PHKA1, TGFA, ZNF365, ZFAND1,
RABGAP1, OR52I1, TMBIM6, OR11L1, MAT1A, PDE1C, UBC, CD276, PXMP2, HYKK, MS4A14, UBE2J1, FKTN, GPR151, CACNA1E, SCAF8, UBE2Z, HTR1A, NGEF, SNX6, KCNJ5, PDE4B, SKAP2, ABCB11, CAMK1G,
CES4A, RTL8B, NMU, MBTPS2, CCDC3, PUS10, CLDN18, GPBAR1, TM4SF4, NXPE3, ZNF559-ZNF177, OR4D1, OR1S2, CA1, CLIC3, TRIML1, IFT74, CRNN, POMT1, SLC5A1, CABP4, MYCT1, MAPKAPK3, CNTNAP1, DUOX1,
KCNK10, RHD, LGALS4, DEF8, MAGEA3, CDKL4, TAF11L6, TAF11L4, TBC1D3, HMGB1, FAM229B, MEST, OR5T3, MYOM1, ZMYND15, GPER1, ACOX3, KCNS1, FRMD6, SEC16B, OR11H7, CD200R1L, SEC24B, TBC1D3B, GABRB1,
GABRA4, HBE1, OR51B5, HBG2, TLNRD1, OR1F1, PADI2, ZNF705A, ZNF470, UFL1, CYP2C19, FAM209B, EIF3A, OR51Q1, SHOX, TMEM62, DMAP1, GTSF1, ANXA5, SLC39A2, FBXO8, PICALM, COX8C, OR12D3, TRMT10B,
SAPCD1, ABHD13, SPINK13, MIX23, MUL1, PNPLA7, ZNF705D, KCND1, UGT2B10, OR52B4, TRUB2, REG1B, CCDC121, SPATA24, ANGPTL7, BLVRA, OR10S1, LCE3E, CHL1, RAI2, MAGEC1, MYH3, ZNF442, SLC12A9, MS4A5,
HMOX2, SLC38A3, KIR2DL4, CTNNBIP1, BRIX1, RBMY1D, NR2F1, EIF4A1, RASIP1, MTFMT, PNMA6F, AMBRA1, CELF2, FCRL5, KRT17, RBL1, MYL12A, TMEM115, RDH16, NECTIN4, TARM1, CRYBB3, ZFP14, GAPVD1, STPG1,
SH3BP5L, G2E3, DEFB105A, ADAMTS15, KHNYN, HSD17B3, CLEC19A, ASPHD2, ATP2C1, MZF1, DNAJC13, LCN9, ENTPD3, ATP10B, AKR1C1, CXCL10, TSNARE1, BLNK, KRTAP4-8, TOP2A, GTF3C1, UNC13A, RPL17-C18orf32, ACOT13, TDP2,
TMEM37, CPNE6, GP2, MSX1, SPDYA, COLEC12, NRAS, RMI2, PLAC9, OTUD6A, CDK2, ITGB6, WASH8P, BAG4, SLC22A12, CMTR1, SMIM30, KRTAP22-1, NAIP, GARIN4, ZNF70, PADI3, SEC22A, EPX, CRYBA1,
SOX4, BCL9, CRCT1, TOGARAM2, WDR12, NBEAL1, OR1J1, RAB6D, SNAP25, LIFR, PCDH15, POC5, COG4, NME7, BLZF1, KLHL20, GCGR, TRAF5, PAFAH1B2, IL13RA2, KNG1, ARMCX1, RSAD2, ZXDA, WRAP53,
PDHA2, PDZD11, MDM2, SHOX2, EIF3CL, CATSPERE, GCNT2, DDX20, CWF19L2, TAS2R3, MDFI, CNTRL, RPS15A, NEK2, FOXI1, CMTM2, CRISP1, CDC14A, PKHD1L1, GPR84, CILP, RNF20, SPRR2E, BTBD19, NRSN1,
HSP90AB1, ADAM2, SCYGR3, TANK, MAGEB2, FNDC5, THAP6, GPR152, DRICH1, THEM5, FOS, SHF, COMMD3, TTYH2, TDRKH, SLC1A7, SF3B4, MAGEA2B, ZKSCAN4, KIF22, RHOXF1, CD163L1, TREX2, LY96, PGAP4,
FZD1, LCE6A, DTX3L, NCF4, MYBPC1, KCTD14, N4BP1, SNRNP27, OR4F15, TRIQK, MYO1A, PSMC5, DTHD1, CCDC83, LRRC2, FMC1-LUC7L2, CD68, SOCS2, CIAO1, TMEM127, ACAD9, SCGN, BIN3, EFCAB13, SCARB2,
ZNF184, OR6B2, MAFF, TNKS2, LOC100996750, COPG2, FAM90A15, FAM90A20, FAM90A5, FAM90A13, FAM90A14, ZNF596, PLXNA1, OR5C1, CRYZL1, ARRB1, CIMIP4, FBXO48, APLF, RETREG2, PIKFYVE, FASN, POLR2I, SCGB1D4, ARHGEF9,
CLDN22, SURF2, RARS2, PTMS, VN1R4, SPATA31D4, SPATA31D3, IGFL1, PKMYT1, AP3B2, WFDC11, C1QTNF5, CST7, NECTIN3, TUG1, MORC2, OR13J1, CYP7A1, SNF8, SFTPA2, HNRNPAB, LGR6, PPFIBP1, BTN3A2, RAB3A,
UBAP1L, LCE2D, CELA3A, PHF21A, VGLL4, PADI1, SLC30A9, STK17A, UNC5D, KRTAP4-4, NCAPD2, PEDS1, POLR1A, PTCD3, MYLK3, RPTN, SLURP2, CNTN1, ALAD, IGF2BP2, CYYR1, PFDN4, ANKRD30BL, DAZAP2, RUNX3,
CYP2C8, MESD, OAS2, RXFP1, ADRB1, OR6M1, MED14, KLK13, LRRIQ3, FPGT, COLEC11, CFB, ZFP3, OR2AG2, MDN1, ZNF517, ZNF549, LY75-CD302, NBPF12, SEMA3A, KRTAP12-3, PRDX5, PRMT8, RBP7, GHDC,
NPIPA8, SURF1, SUMO1, TIMP1, PRR23D2, PFKFB3, CIB2, RPL27A, TRIM66, AGPAT1, DOK7, SLC2A12, SSR4, FLCN, CDY1, CDY2A, TSHZ2, RSPRY1, PSME3IP1, P3H1, KLHL18, MBLAC1, SMLR1, OR2T7, COL22A1,
VN1R1, RGS2, HAPLN4, SLC35G2, OR4P4, ITGB3, MBTD1, FXR1, MEIOB, GPR158, GNA13, MMP12, MBD3L5, PRRT1B, CCNY, NPY, NUGGC, HID1, ARMC3, CYP2C18, ACP3, PCDHA10, GRAMD1A, S100G, SLC7A2,
SPTSSA, ADGRA2, GXYLT1, ELANE, MYL6, HDHD5, NUDCD2, ACOT1, RAD51AP1, TTC13, FOXD3, MRPL36, OR56A5, MMP28, PIGB, SBF2, ALDOC, CCR5AS, SLC22A24, RPS6KC1, APOBEC3G, PPP2R3B, SMIM32, RUFY1, CALN1,
RHOBTB2, NT5DC4, HIPK3, CDK1, KIF4A, ZSWIM2, SCYGR4, MRGPRX2, OR9A2, PRSS58, ELF3, ABCG2, DMRTC2, XAGE5, OR52L1, H1-8, E2F6, TGFB2, RAB34, KRT81, DUS4L, DUS4L-BCAP29, TSPAN18, CYP21A2, DOC2A,
OR13C9, FCRLB, FCRL1, VGLL1, GLIS2, RNF181, BUB1B, ARFIP1, MRGPRD, OPN1LW, PATE4, PTPN1, OR10Q1, H2AB2, MYL5, NUB1, AHRR, BCL2, TACC1, EDN1, PARP9, AQP3, ADH7, SMARCD1, SLC37A1,
SAXO1, ABCB8, PDZK1IP1, IL10RB, PHKA2, KRTAP10-3, NSD1, EIF4E, GSPT2, CLINT1, GABRA5, SCRN3, CIRSR, CNOT8, DCPS, SNAI2, DUXB, XAGE1A, CLDN17, AMMECR1, GNG5B, LIN7C, DBNDD2, KIAA1549L, SAA2-SAA4,
FOXQ1, KIR3DL2, TMEM82, OR5D3, ZNF229, SCGB1C2, SMOX, TNFSF13B, CT47C1, SERPINB6, MAP3K13, TMEM86B, MICAL2, AMMECR1L, PLD4, CPHXL, ZMYND10, RNF145, TNNI3, ADAM21, COX16, SYNJ2BP, SYNJ2BP-COX16, SLC25A35, PRR5L,
GLP1R, SUN5, CYP2C9, KIR2DL3, TMEM217, TMEM217B, CSNK2A2, SLC16A4, BIRC6, KAT14, TEX12, IGBP1, KIN, ATP5F1C, SLC45A2, NAA16, FBXW10B, SCYGR5, PPP5C, ANKRD42-DT, SPAG11A, PSG6, BRSK1, ABCA13, APOB,
HSPB7, TDRD3, HCRT, RXFP3, KCNK1, KRTAP9-8, TRO, S100A13, KRT80, KLRG1, SYNDIG1L, KRTAP1-1, NUDCD1, LRP3, C5AR2, HNRNPA3, GRM3, TTC5, GABPB1, PCDHA4, IFNL3, SYT9, SLAMF6, ZNG1E, GLYAT,
APPL2, AIMP1, CCDC182, KCNK15, KRT23, OCM2, MRPL49, FAU, KRT8, SMC4, ASB5, UNC45A, TG, RMDN2, OR52R1, NLRP14, ZNF214, CHGA, NAA10, TIGAR, ZBP1, TMEM256, LIPH, ARID3C, USH2A,
ZNF526, SPATS2L, H2BC14, SLC14A2, ERCC5, ANGPTL8, AWAT2, ICE1, GPR55, CD83, LOXL1, ENO2, SORCS1, IARS2, HPR, FAM50A, OAZ2, LIAS, RPL9, CRYGA, LRGUK, DUSP21, REEP2, WTAP, CRIP3,
STEAP2, ENPP7, MON2, ADAD1, MRPS21, KCNC3, CACNG8, NEBL, OGFOD1, ENDOU, NPC1, BNIP2, METTL21C, SCYGR6, GDF3, SUMF2, SLC5A7, CST11, TCEANC2, NRG2, MTOR, OR12D2, MTMR9, DEFB103B, VRK1,
KRTAP27-1, ZFP30, SPAG6, ZNF660, DHX33, PLAC8, VSNL1, NMT2, WIPI2, DMRTC1, PRKCE, CCDC181, AKT2, RPS6KA4, OTOL1, NXPE1, CYP2A6, TMEM212, CD209, DNAJC9, TMEM94, CHTOP, ARL2, RMND5B, FMR1,
ARHGAP11B, FAM32A, ITPKB, S100A2, AHSP, OR7D2, GNL3, PLEKHM1, BDKRB2, STK38, IFT20, ZNF883, FAM20B, MAP3K7, OR8D1, ABHD16B, POLDIP3, TAS2R19, TTI1, RPRD1B, DDX47, SOD1, BOLA1, H2AC21, CACNA1A,
LCN8, APOC2, KCNC4, NCEH1, SNRNP40, LIMD1, AGFG1, PSME1, MMGT1, QDPR, FAM228A, BZW1, NPBWR1, ZNF334, FKBP2, SARM1, HIF1AN, B3GAT3, TMT1A, AHR, KRTAP1-4, TMEM100, NUDT7, CAPN13, TMEM121B,
VAT1L, CPQ, NTPCR, FXYD1, LIN52, MALSU1, CRABP2, IDO1, FGFBP1, ERVK3-1, CAMK1, ZNF593, ZBTB25, CPSF6, COL24A1, KRTAP9-4, PTPN9, BBS12, RHNO1, DEFB132, SUOX, CD9, MMP3, TRIB3, LARP1B,
TIAM2, TMSB15C, UNC80, ZNF655, CLEC4M, CPE, OR4K3, OR2T5, PLCXD2, HSD17B8, BPIFB4, ANGPTL5, CSNK2A2IP, DNAJC12, RCN1, CYP4F11, ZFYVE1, KPNA2, KATNB1, BNIP5, CREB3L3, SEC31B, INA, ALDH6A1, HRURF,
CA5A, MYOG, RGS7, PSG3, ZNF534, KCTD18, BAZ2B, SPDYC, RPS17, EHBP1, ZNF354C, ZNF670, AGAP4, OR8H3, SPRR4, CHCHD4, TMEM43, EIF4B, TMEM176B, ZFAND6, ALG12, FANCL, CYGB, OR52E2, ETNK1,
PDIK1L, ETDB, LRRTM3, MFAP1, TRABD2B, CFAP221, UCK2, TMCO1, STPG2, ARHGDIB, CCDC30, TMEM192, ENPP5, MOCOS, BANP, AAK1, FAM43A, KXD1, C1QTNF6, NOTUM, ZNF735, TAS2R7, CA6, LZIC, NMNAT1,
IFNL1, SERF1A, SERF1B, SNU13, HSD17B13, SULT1C3, GHRL, PSG4, EP300, ZNF532, SPRR2G, COL21A1, STK11IP, EIF5B, GALNT12, EID2B, TRIM11, ZNF124, APOBEC4, CSF3R, BDKRB1, PXMP4, CIMIP3, TMEM106B, B4GALNT4,
PRAMEF10, METRN, ZNF814, SOX10, PTPN21, HACD3, RNF43, RNFT2, SPRING1, LOC102724652, SELENOK, INPP4A, MRPL39, S100A8, NAPG, CFC1, OR10AD1, JAM2, OR4F17, PRPF18, ANKRD49, MRE11, MAOB, KRT3, GJC3,
HS6ST2, DDX53, SERPINB10, KCNK7, EPGN, TRAPPC9, CFI, GAS2L3, TIAL1, CHMP5, OR7D4, PPP1R42, FCF1, AREL1, HLA-DRB3, TMEM239, NUP54, SLC31A2, SMIM10, UQCC4, SERPINE3, PLCH1, WHAMM, PALM, ZNF638,
FBXO43, SPRED2, CRTAM, SLC61A1, MS4A15, CTC1, CSH2, CSH1, GRK6, ERH, SLC39A9, OR6C4, TTC7A, LTA4H, PCNX4, PRCC, CYP4F3, DYNLRB2, DNAJC16, CASP9, CSHL1, COPS5, PEG10, SGCE, ZNF177,
RAB43, GPR161, CYP46A1, IMPG2, SNW1, KCNF1, CNTN2, MRPS9, DIAPH1, SLC36A2, CS, IP6K1, RAB13, HOXB8, MYOF, G6PC3, HSD3B2, PSME3, NPIPB6, PLXNB2, EYA3, LENEP, SERTAD4, CTU1, EPB41L4A,
HS3ST1, SHFL, TMEM230, SLC36A3, SMIM15, L3MBTL3, STOML3, NCR1, ARL9, CCDC50, ZNF552, RDM1, COQ8A, FUS, MID2, NUDT11, TEKT4, SERPINB3, SERPINB4, DCTN6, SNX9, SAMD14, DYSF, NAMPT, RUSC2,
CRIPT, PIGF, ZNF283, ITPA, CSTPP1, FCN1, G3BP1, POC1B-GALNT4, ZNF676, FRMD5, HELT, HNRNPA1L3, CR1, CNNM4, CENPO, PTRHD1, DHX38, FOXN2, OR5M10, TM4SF5, DBR1, SAMD3, TMEM200A, OR2W1, SFXN5,
OR51L1, ANKRD45, LCOR, PLK5, GLOD5, FEZ2, CLEC18C, OR2S2, PLEKHA5, IFNB1, TRIM64, TIMCC, VAMP8, ZNF564, SLC67A2, OR2D2, SYNGAP1, PRPH2, SLC25A48, KMO, FMO4, UMPS, CREBRF, CCDC127, KRR1,
PSMB2, CHCHD3, NEDD4, ANAPC1, CFAP418, CCNT2, FGF20, RFXANK, NHLH2, SEMA4A, FAM170A, TMPRSS13, LAMA2, PCMTD2, RREB1, SLC9B2, TSHZ3, CLVS1, FOXG1, USP26, PHYKPL, EVI5, MFSD11, FGF8, KIAA2012,
CT45A5, BCHE, KRTAP4-11, TUBG2, TSPAN16, PRICKLE1, CIART, HIF1A, KIF16B, BMP4, NRDE2, ADD1, CAPSL, XAGE3, TTC36, SLC25A53, CRY2, FOSB, DECR1, LYZ, MEF2C, SRR, RFX3, VCY1B, RAD52,
ERC1, LRIG3, IFNA1, MAGEB3, FCGR2B, CMTM4, KANK4, KRTAP13-1, SLC6A1, PIK3CG, TRIP4, PCLAF, MED28, MIGA1, PCDHB14, LAMP3, CXCL17, MTR, GARIN1A, MYL1, FASTKD4, GRAMD4, ENPEP, MCAM, SLC35D2,
BCL2L13, NTAN1, THRA, ZNF507, CCDC80, MARCHF5, EVC2, TM2D1, S1PR5, GATM, AFG2B, IRF7, ARMC8, OR13C8, GPR107, DNAJC2, CATSPERT, BRMS1L, BCAS2, IER3, TUT7, UBXN7, TXNDC2, ARHGAP12, EIF3B,
SNX8, SLAMF7, SLC34A2, TMEM174, WDR5, MARK4, AIFM2, FGF10, APOL3, ZNF397, TMEM135, RAI14, MGARP, OR4B1, GNAT3, YIPF4, GOLGA8G, HSFX3, BAX, AMT, FAM13A, ARMCX4, RNF11, HNF1A, SPANXN5,
KASH5, ASNS, UCN3, RPS14, HSD17B1, PLPPR4, ZNF85, NDUFAF1, HLA-B, OR51A2, TSHB, OR5M1, SNCB, DUXA, FER1L6, TRIM39, SUSD3, PAX9, PHGR1, ZNF99, UFD1, CPEB4, RALYL, IRAK3, FABP6,
PDSS2, PREB, DSCAM, CEP72, TMEM26, CHD9, BEAN1, PTCH1, OR2J3, PAICS, CFAP107, CHRNB1, MUC20, GLT6D1, SLC44A1, CASP12, BTF3L4, SCD5, CHRNA5, GLIPR1L1, C1QBP, FLOT2, HNMT, PHF8, ITPRID1,
FAM180B, IL34, MCEMP1, MMAA, ASPM, MKRN2OS, LSM3, APP, GPRASP2, TPM1, PTRH2, NPRL3, TCEAL9, PIP4P2, FAM53A, RNASEK, ARAP3, RAPGEF2, ANKRD42, INPP5J, ZNF473, POLK, TNIP3, TLE2, POLGARF,
FZD6, BTBD16, IL17REL, GRAMD2B, CD8B, SCNN1A, TMEM51, ASPSCR1, SUPT20HL2, PARL, APOC4, GPR62, AMOTL1, EDNRB, ZNF223, DTD1, RAET1L, PRDX3, CASC3, LRIG2, RNF169, ZWINT, PTBP3, ZFYVE26, FOXB1,
GPR162, KLHL30, PWP1, KLHL1, EPS8L2, WNK4, ZNF546, VSTM2B, SRPX2, PLGRKT, TNRC18, MMP13, GTF3C2, KMT5C, FMNL3, CRYGB, ZC2HC1A, EFCAB7, ZNF160, FIBCD1, PDGFRB, EVX1, GZMA, PIK3C3, APOBR,
ACOT6, OR5B17, RNF138, PAPSS1, DEPP1, PFKFB2, ANO2, ADAM10, REG3A, KNSTRN, TM9SF4, TOP3A, FOXJ2, BLTP1, TIMM17B, KBTBD2, VNN2, TMEM168, EHHADH, SIRAL2, NEUROG1, SNRNP48, ELOVL5, CEACAM20, MED21,
TMIGD3, ESCO2, KRT78, CDV3, UFM1, CCL23, SLC51A, ZDHHC19, DDX42, TBCA, LAMC2, ECRG4, BTNL9, GJE1, DNAAF1, RASSF6, GJB5, PDRG1, BROX, TFEC, MTERF3, KIF20A, ALKBH1, SLIRP, CCDC178,
CD53, GOLGA6L6, GOLGA6L1, GOLGA6L24, GOLGA6L26, IPO8, LTB4R2, TLR1, PCDH20, RNFT1, TMOD4, SPANXB1, FUNDC2, PTPDC1, LHFPL1, MAP3K19, ZNF25, TBC1D10B, TBATA, MX2, PCDHA13, USP4, GGA2, OR4D10, COX14

Gene set: ETV5::FOXO1
Link: https://jaspar.elixir.no/matrix/MA1947.2
